# RHOBTB2 GTPase cycle

Organism: Homo sapiens
Source: Harmonizome dataset Reactome Pathways 2024
Set type: pathway
Association: protein-pathway associations from curated pathways
Measurement: association by literature curation

Genes (23):
- RHOBTB2 (Rho related BTB domain containing 2)
- CDC37 (cell division cycle 37, HSP90 cochaperone)
- ACTN1 (actinin alpha 1)
- PHIP (PHIP subunit of CUL4-Ring ligase complex)
- TWF1 (twinfilin actin binding protein 1)
- TRA2B (transformer 2 beta homolog)
- MSI2 (musashi RNA binding protein 2)
- SRRM1 (serine and arginine repetitive matrix 1)
- DBN1 (drebrin 1)
- MYO6 (myosin VI)
- ACTG1 (actin gamma 1)
- STK38 (serine/threonine kinase 38)
- HSP90AB1 (heat shock protein 90 alpha family class B member 1)
- CCT6A (chaperonin containing TCP1 subunit 6A)
- HNRNPC (heterogeneous nuclear ribonucleoprotein C)
- TXNL1 (thioredoxin like 1)
- CCT7 (chaperonin containing TCP1 subunit 7)
- TMOD3 (tropomodulin 3)
- RBMX (RNA binding motif protein X-linked)
- DDX39B (DExD-box helicase 39B)
- CCT2 (chaperonin containing TCP1 subunit 2)
- HSP90AA1 (heat shock protein 90 alpha family class A member 1)
- CUL3 (cullin 3)

Link: https://reactome.org/PathwayBrowser/#/R-HSA-9013418
